Phenotype: protein/peptide modification: absent (camptothecin)
Species: Saccharomyces cerevisiae S288C
Database: Saccharomyces Genome Database phenotype annotations
Parent terms: is a protein/peptide modification: absent

Genes whose perturbation gives this phenotype (1):
- TOP1 (DNA topoisomerase 1): null, classical genetics, loss of Rad53p phosphorylation in camptothecin treated cells, an indicator of loss of G2 checkpoint  PMID:33141948
